# PMC3023986__F2

Organism: Homo sapiens
Source: Harmonizome dataset PFOCR Pathway Figure Associations 2024
Set type: pathway
Association: protein-pathway associations extracted from figures in published literature
Measurement: association by literature curation

Wnt Signaling as a Therapeutic Target for Bone Diseases (Pathway Figure Optical Character Recognition, )

Genes (11):
SRC, LRP5, SFRP1, CTNNB1, APC, DKK1, ROR2, LRP6, RYK, LEF1, TEF

Study: PMC3023986
Link: https://pfocr.wikipathways.org/figures/PMC3023986__F2.html
